# mir-7482

Organism: Gallus gallus
Source: miEAA, miRBase Family precursor

microRNAs (6):
- gga-mir-7482-3
- gga-mir-7482-2
- gga-mir-7482-1
- gga-mir-7482-4
- gga-mir-7482-5
- gga-mir-7482-6
